# vasopressin receptor activity

Organism: Danio rerio
Source: Gene Ontology annotations
Aspect: molecular function
Evidence codes: IBA biological aspect of ancestor; IEA electronic annotation

Combining with vasopressin to initiate a change in cell activity.

Genes annotated directly: enables, IEA; IBA (5):
avpr2ab, avpr2aa, avpr2b.1, oxtra, oxtrb

Identifier: GO:0005000
Parent terms: is a G protein-coupled peptide receptor activity
